GOBP_PYRUVATE_CATABOLIC_PROCESS
Mus musculus, MSigDB 2026.2.Mm, GO biological process

pyruvate catabolic process

Exact source: GO:0042867

Members (14):
- Actn3 (actinin alpha 3)
- Slc16a1 (solute carrier family 16 (monocarboxylic acid transporters), member 1)
- Tigar (Trp53 induced glycolysis regulatory phosphatase)
- Htt (huntingtin)
- Ldhal6b (lactate dehydrogenase A-like 6B)
- Kyat1 (kynurenine aminotransferase 1)
- Dlat (dihydrolipoamide S-acetyltransferase)
- Slc16a3 (solute carrier family 16 (monocarboxylic acid transporters), member 3)
- Slc25a12 (solute carrier family 25 (mitochondrial carrier, Aralar), member 12)
- Ldhc (lactate dehydrogenase C)
- Ldha (lactate dehydrogenase A)
- Ldhb (lactate dehydrogenase B)
- Kyat3 (kynurenine aminotransferase 3)
- Trp53 (transformation related protein 53)
